Curated Gene Ontology annotations of one organism
Evidence codes: ISS sequence or structural similarity

cytoplasm (cellular component, GO:0005737)
- HBII (Anaerobic nitrite reductase HBII): located in, ISS
- SYMA (Anaerobic nitrite reductase SYMA): located in, ISS
- HBI (Anaerobic nitrite reductase HBI): located in, ISS

nucleus (cellular component, GO:0005634)
- HBII: located in, ISS
- SYMA: located in, ISS
- HBI: located in, ISS

Organism: Casuarina glauca
